Set: PTPRA
Species: Homo sapiens
Database: Harmonizome dataset Pathway Commons Protein-Protein Interactions
Description: protein tyrosine phosphatase, receptor type, A. The protein encoded by this gene is a member of the protein tyrosine phosphatase (PTP) family. PTPs are known to be signaling molecules that regulate a variety of cellular processes including cell growth, differentiation, mitotic cycle, and oncogenic transformation. This PTP contains an extracellular domain, a single transmembrane segment and two tandem intracytoplasmic catalytic domains, and thus represents a receptor-type PTP. This PTP has been shown to dephosphorylate and activate Src family tyrosine kinases, and is implicated in the regulation of integrin signaling, cell adhesion and proliferation. Three alternatively spliced variants of this gene, which encode two distinct isoforms, have been reported. [provided by RefSeq, Jul 2008] (NCBI Entrez Gene Database, 5786)
Link: http://www.ncbi.nlm.nih.gov/gene/5786
Set type: interacting protein
Association: protein-protein associations from low-throughput or high-throughput protein-protein interaction data
Measurement: association by data aggregation

Genes (96):
CLPB, PTPRF, GAB2, ABRAXAS2, CDC42EP1, GAB1, BRCC3, CALM1, TGFBRAP1, UBR4, RPS27L, PIK3R4, IQGAP2, ASAP1, PTPRM, PASK, GYG1, EDARADD, CAD, CTTN, EIF3G, S100A9, DYNC1H1, ARHGEF5, ACSL4,
PTPRD, KRAS, HECTD1, SHC1, TFG, TUBAL3, BTK, S100A8, INS, BECN1, SPTLC1, PPP2R2D, GYS1, CBL, VPS18, CNOT1, LCP2, WDR6, ZNF768, UBASH3B, KRT36, GABARAPL2, KCNA2, INSR, UBC,
DARS1, PIK3R1, LRRK1, SRC, RPF2, SKAP2, NCKIPSD, AGL, DNM2, FUS, PIK3R2, ERRFI1, PTPRS, PTPN11, PURB, PSTPIP2, MYL12A, HRAS, CD2AP, FYB1, EIF3B, NUP160, EGFR, RUBCNL, VPS33A,
BABAM2, PIK3C3, NRAS, DFFA, BCAR1, HSPG2, FYN, KRT33A, ARAP1, UVRAG, MYL12B, CPNE7, KIF5B, TOP2B, DNM3, RGPD4, MYH9, PRKCD, CLPX, GRB2, RUBCN
